Organism: Saccharomyces cerevisiae S288C
Source: Saccharomyces Genome Database phenotype annotations

Genes whose perturbation gives this phenotype (1):
- ATG39 (Atg39p): null, classical genetics, nitrogen starvation mimicked by rapamycin treatment, abnormal morphology of nucleus and perinuclear ER PMID:26040717

Phenotype: endomembrane system morphology: abnormal (sirolimus)
Parent terms: is a endomembrane system morphology: abnormal
